Transcription factor: ZNF35 (zinc finger protein 35)
Species: Homo sapiens
Database: DoRothEA, low-confidence levels D and E
Confidence scale: A (highest, curated) to E (lowest, predicted from motifs or co-expression)

Confidence E, positive mode of regulation (573):
AAGAB AAR2 ABCC4 ABCE1 ABCF2 ABT1 ACLY ACTB ACTL6A ADO ADSL AEN AIMP2 AK2 AK6 ALG2 ALYREF AMD1 ANAPC7 ANKRD40 AP1S3 AP3M1 AP4E1 AP5M1 ARCN1
AREL1 ARL8B ARMC8 ATG4A ATP6V0A2 BAG5 BCCIP BEND3 BFAR BMS1 BPNT2 BRAP BRIX1 BRMS1L BTBD1 BTBD10 BTF3L4 BYSL BZW1 BZW2 C14orf119 C19orf12 C1orf216 C3orf38 C5orf22
C5orf24 C6orf62 CALU CAPRIN1 CCDC43 CCDC47 CCDC86 CCNJ CCT2 CCT3 CCT5 CCT6A CCT7 CCT8 CDC123 CEBPG CEBPZ CENPN CHAMP1 CHUK CIAPIN1 CLP1 CLTC CNIH4 COA4
COA7 COG2 COMMD2 COPB1 COPB2 COPS3 COQ10B CPSF2 CRK CSNK1G1 CSRNP2 CSTF2T CTPS1 CUL2 CYCS DCAF10 DCAF13 DCAF17 DCTN5 DCUN1D5 DDX1 DDX10 DDX18 DDX19A DDX20
DDX21 DDX52 DEGS1 DERL1 DESI1 DHRS12 DHX29 DHX33 DHX8 DHX9 DIMT1 DNAJB11 DNAJC2 DNAJC25 DNAJC3 DNAJC7 DNAJC8 DNM1L DNTTIP2 DPH2 DPH3 DYNC1LI1 E2F4 E2F6 EAF1
EBNA1BP2 ECE2 EEF1E1 EEF2KMT EI24 EID2 EIF1AD EIF2B3 EIF2S1 EIF3B EIF3J EIF4E EIF4G2 EIF4H ELAVL1 ELOA ELOC EMC1 EMC8 ENTPD7 ERCC8 ERH ERI1 ETF1 EXOSC2
EXOSC3 FAF2 FAM222B FASTKD2 FASTKD3 FASTKD5 FBXO28 FBXO45 FBXO5 FBXW2 FERRY3 FKBP14 FTSJ3 FUBP3 G3BP1 GAR1 GART GATC GCLM GDAP2 GEMIN5 GFM1 GFOD2 GLRX3 GMPS
GNG10 GNL2 GNL3 GNPNAT1 GORASP2 GOSR1 GOSR2 GPATCH4 GPN1 GPN2 GPR180 GRPEL1 GRWD1 GTF2E1 GTF3C4 GTPBP4 HARBI1 HARS1 HAT1 HAUS2 HCCS HCFC1 HDAC2 HDAC5 HEATR1
HEATR3 HNRNPAB HNRNPF HNRNPH2 HSPA13 HSPA14 HSPA4 IARS1 ICE1 ICMT ILF2 INIP INO80 INTS12 IPO4 IPPK ISG20L2 IWS1 KCTD10 KCTD5 KLHL18 KPNA1 KPNA2 KPNA4 LAP3
LARP4 LCMT2 LDAF1 LDHA LETM1 LINS1 LLPH LRR1 LRRC59 LSG1 LSM1 LSM12 LTV1 LUZP1 LYAR LYRM2 MAGOH MAK16 MAPRE1 MARS1 MARS2 MCMBP MED1 MED20 MESD
METTL1 METTL2A METTL2B METTL8 MIEF1 MIOS MIS12 MKRN2 MLEC MPHOSPH10 MPV17L2 MRPL19 MRPL3 MRPL47 MRPL50 MRPS16 MRPS17 MRPS35 MRTO4 MSANTD4 MTA2 MTERF3 MTF1 MTMR9 MTPAP
MTRF1L MTRR MYD88 NAA15 NANP NARS1 NAT10 NCBP2 NCOA5 NDC1 NIFK NIP7 NIPA2 NKIRAS2 NOAZFP NOC3L NOL10 NOL11 NOL6 NOLC1 NOM1 NOP14 NOP16 NOP2 NOP56
NSF NSMAF NSUN2 NSUN4 NUCLEOLIN NUDCD1 NUFIP1 NUFIP2 NUP188 NUP205 NUP35 NUP88 NUP93 NUP98 NUS1 OGFOD1 OPA3 OSBPL11 OTUD6B PA2G4 PAK1IP1 PANX1 PARG PARP1 PBRM1
PDAP1 PDCD11 PDCD2 PDE12 PDHB PGAM5 PHF5A PIGW PINX1 PLAA PMM2 PNO1 PNPT1 POGLUT1 POLD3 POLR1A POLR1B POLR1C POLR1F POLR2D POLR3A POLR3D POLR3F POP1 PPAN
PPAT PPHLN1 PPIL1 PPP1R8 PPRC1 PRCC PRELID3B PRMT5 PRPF4 PSMA1 PSMA3 PSMA4 PSMA5 PSMC2 PSMC4 PSMD1 PSMD12 PSMD14 PSMD6 PSME3 PTRH2 PUM3 PUS1 PUS3 PUS7
PWP1 QTRT2 RABL3 RAD23B RAE1 RAN RANBP6 RBM8A RIOK1 RIOK2 RIOX1 RIPK1 RLIM RNASEH1 RNF6 RPF1 RPF2 RPL7L1 RPP14 RPP40 RRP15 RRP1B RRP36 RRS1 RTL6
RUVBL1 SCO1 SDAD1 SEC23IP SEC24A SEH1L SENP1 SENP3 SEPHS2 SF3A3 SHQ1 SIRAL1 SLC25A32 SLC25A44 SLC30A5 SLC30A6 SLC35B1 SLC35B4 SLC39A7 SLC39A9 SLC9B2 SMIM12 SMIM13 SMU1 SNAPC5
SNRNP40 SNRPB2 SNRPD1 SNX11 SNX19 SOCS4 SPPL2A SPRTN SRFBP1 SRP19 SRP68 SRP72 SRPK3 SRRD SSB SSH1 SSR1 STEAP1 STRAP SUPT16H SUV39H2 SYNCRIP TAF13 TAF1B TAF2
TARS1 TASOR2 TFAM TGS1 THUMPD3 TIGAR TIMM10B TIMM17A TIMM22 TIMM23 TINF2 TIPRL TM9SF1 TMA16 TMED6 TMEM127 TMEM165 TMEM167A TMEM185B TMEM33 TMEM39A TMEM70 TMX1 TNFRSF1A TOE1
TOMM40L TOMM70 TOR3A TP53RK TPD52L2 TRAPPC13 TRIM35 TRMT10C TRMT5 TRMT6 TRNT1 TSEN15 TSFM TSLIG1 TSLIG3A TSN TSR1 TTL TTPAL TUBA1B TUBB6 TWF1 TWNK TXLNA TXNDC9
TYW2 UBE2F UBE2G2 UBE2J1 UBE2N UBE2V2 UBE3C UBLCP1 UEVLD UGGT1 UMPS UQCC4 URB1 URB2 USB1 USP10 USP38 UTP11 UTP14A UTP15 UTP20 UTP23 UTP3 UTP4 VBP1
VCP VMA12 VPS37A WDR12 WDR3 WDR36 WDR4 WDR43 WDR46 WDR53 WDR77 WDR89 WIZ WSB2 XPO5 XPOT XRN2 YME1L1 YPEL3 YRDC YTHDF2 YWHAB YWHAG ZBED4 ZCCHC10
ZCCHC17 ZCCHC24 ZDHHC5 ZMPSTE24 ZNF146 ZNF195 ZNF200 ZNF202 ZNF281 ZNF317 ZNF398 ZNF551 ZNF562 ZNF584 ZNF614 ZNF649 ZNF749 ZNF778 ZNF79 ZNF800 ZNF81 ZPR1 ZW10
